# 18280641-table2

Organism: Homo sapiens
Source: Harmonizome dataset GeneSigDB Published Gene Signatures
Set type: PubMedID
Association: gene-PubMedID associations by PubMedID of publication reporting gene signature
Measurement: association by data aggregation

Genes (73):
- ABAT (4-aminobutyrate aminotransferase)
- ABCG1 (ATP binding cassette subfamily G member 1)
- AGAP3 (ArfGAP with GTPase domain, ankyrin repeat and PH domain 3)
- AGPAT4 (1-acylglycerol-3-phosphate O-acyltransferase 4)
- ALMS1 (ALMS1 centrosome and basal body associated protein)
- ARG2 (arginase 2)
- BFSP1 (beaded filament structural protein 1)
- CASP2 (caspase 2)
- CDKN1C (cyclin dependent kinase inhibitor 1C)
- CFAP70 (cilia and flagella associated protein 70)
- CLOCK (clock circadian regulator)
- CPAMD8 (C3 and PZP like alpha-2-macroglobulin domain containing 8)
- CRYGS (crystallin gamma S)
- CTSD (cathepsin D)
- DCAF8 (DDB1 and CUL4 associated factor 8)
- DISC1 (DISC1 scaffold protein)
- ELF3 (E74 like ETS transcription factor 3)
- EPN2 (epsin 2)
- FBXO32 (F-box protein 32)
- FKBP5 (FKBP prolyl isomerase 5)
- FNBP1 (formin binding protein 1)
- FOSB (FosB proto-oncogene, AP-1 transcription factor subunit)
- GALNT2 (polypeptide N-acetylgalactosaminyltransferase 2)
- GAS2L3 (growth arrest specific 2 like 3)
- HES1 (hes family bHLH transcription factor 1)
- HHEX (hematopoietically expressed homeobox)
- HSPA12B (heat shock protein family A (Hsp70) member 12B)
- IGFBP3 (insulin like growth factor binding protein 3)
- KCNT2 (potassium sodium-activated channel subfamily T member 2)
- KLHDC1 (kelch domain containing 1)
- KLHL24 (kelch like family member 24)
- KLRC2 (killer cell lectin like receptor C2)
- LAMP3 (lysosome associated membrane protein 3)
- LCN2 (lipocalin 2)
- LMO2 (LIM domain only 2)
- LOXL2 (lysyl oxidase like 2)
- LY9 (lymphocyte antigen 9)
- MAP2K7 (mitogen-activated protein kinase kinase 7)
- MAZ (MYC associated zinc finger protein)
- MBD5 (methyl-CpG binding domain protein 5)
- NAB2 (NGFI-A binding protein 2)
- NDFIP2 (Nedd4 family interacting protein 2)
- NPNT (nephronectin)
- NR4A2 (nuclear receptor subfamily 4 group A member 2)
- NUPR1 (nuclear protein 1, transcriptional regulator)
- OVGP1 (oviductal glycoprotein 1)
- PAPLN (papilin, proteoglycan like sulfated glycoprotein)
- PDK4 (pyruvate dehydrogenase kinase 4)
- PGPEP1 (pyroglutamyl-peptidase I)
- PLEC (plectin)
- PLK4 (polo like kinase 4)
- PPARA (peroxisome proliferator activated receptor alpha)
- PTGES (prostaglandin E synthase)
- PXN (paxillin)
- RAPGEF6 (Rap guanine nucleotide exchange factor 6)
- RPL37 (ribosomal protein L37)
- RRAD (RRAD, Ras related glycolysis inhibitor and calcium channel regulator)
- SELENOP (selenoprotein P)
- SERPINB7 (serpin family B member 7)
- SLC37A1 (solute carrier family 37 member 1)
- SLC44A1 (solute carrier family 44 member 1)
- SPATA17 (spermatogenesis associated 17)
- SRRT (serrate, RNA effector molecule)
- TCF3 (transcription factor 3)
- TFE3 (transcription factor binding to IGHM enhancer 3)
- TMPO (thymopoietin)
- TNPO2 (transportin 2)
- TP53INP1 (tumor protein p53 inducible nuclear protein 1)
- TRIO (trio Rho guanine nucleotide exchange factor)
- TYRO3 (TYRO3 protein tyrosine kinase)
- VARS1 (valyl-tRNA synthetase 1)
- ZDHHC1 (zDHHC palmitoyltransferase 1)
- ZNF488 (zinc finger protein 488)

Study: PMID:18280641
Link: http://genesigdb.org/genesigdb/signaturedetail.jsp?signatureId=18280641-table2
